Set: Abnormal Vitreous Body Morphology MP:0002699
Species: Mus musculus
Database: Enrichr library MGI Mammalian Phenotype Level 4 2024
Set type: genes associated with a phenotype
Resource: http://www.informatics.jax.org/

Genes (180):
Bmpr1b, Ahctf1, Bmp4, Tmeff2, Vsx2, Tulp2, Pcsk1, Pramex1, Eppin, C1qtnf1, Phkg1, Slc20a2, Mapk6, Parp4, Zdhhc14, Cdnf, Msh3, Tctn1, Mtap, Fkrp, Chrnd, Aif1, Ndp, Alas1, Satb1,
Zbtb16, S100a3, Gne, Zc3h11a, Fbxo5, Fst, Fkbp4, Bex3, Eloa, Dis3, Cartpt, Farp1, ZNF469, Adamts12, Eef1d, Rbm20, Pdhx, Tle3, Kif13a, Bltp1, Tspan32, Adamts18, C1ORF116, Slc10a1, Akap13,
Spred2, Il9, Clca2, Chchd2, Nell1, Tgds, Drgx, Hmbs, Trp53inp2, Sptan1, Serping1, Coq6, Oprl1, Nectin1, Glipr1, Tspan8, St8sia6, Thbs2, Cln8, Chordc1, Maf, Atp1b1, C21ORF58, Plac8, Rrp1b,
Atg14, Apcdd1, Mmp2, Got2, Grik3, Slc7a11, Adgrl4, Stat4, Jak3, Fgfr1op2, C1ra, Tmem50b, Sowaha, Nectin3, Aldh1a3, Ebf2, Mc5r, Adamts6, Cthrc1, Mmd, Adamts10, Arf3, Rtn4rl2, Rspo1, Mei4,
Ppia, Celsr1, Dnm1l, Il9r, Sh3tc1, Rbm10, Man2a1, Cxcr4, Mitf, Padi4, Stx5a, Gas1, Pign, Pfkm, S100a1, Ror2, Ifngr1, Cbs, Pllp, Vwa8, Nbas, Pdlim7, Cacna2d2, Kat8, Large1,
Pcnt, Fam162a, Stim1, Plcb1, Ggps1, Ankrd11, Crmp1, TAAR8, Klk5, Tnfrsf11b, Slc44a3, Lat, Nol3, Gna15, Lama1, Cdk5rap3, Col18a1, Pax6, Sack1b, Gnptg, Nos2, Casp2, Shank1, Disc1, Grik5,
Sarnp, a, Gpsm2, Hacd3, Lim2, Tmem145, Srr, Plxna4, Cant1, Abhd6, Ndufs1, Galk2, Nup210, Malrd1, Itga6, Gnptab, Cyp7a1, Spryd3, Spz1, Xdh, Chsy1, Slc37a2, Fa2h, Gapdh, Nt5e,
Slit2, Aspn, Sphk1, Ccn3, Ssr1
